# myxoid

Organism: Homo sapiens
Source: Harmonizome dataset GeneRIF Biological Term Annotations
Set type: biological term
Association: gene-biological term associations from literature-supported statements describing functions of genes
Measurement: association by literature curation

Genes (21):
ACAN, CDKN2A, CEBPB, CREB1, CREB3L2, CTAG1B, DCN, DDIT3, EWSR1, FLT1, FUS, MIR486-1, NR4A3, PDGFRA, PGF, PLAG1, PLAGL1, SERPINE1, SIX3, TERT, TFG
